Organism: Caenorhabditis elegans
Source: WormEnrichr library Anatomic Associations WormBase 2018
Set type: genes associated with an anatomical structure

Genes (33):
unc-63, unc-3, unc-7, syg-1, exc-7, hmr-1, crim-1, unc-42, cho-1, unc-17, sto-4, acr-15, lgc-46, sng-1, inx-3, lin-29, twk-7, F55C12.4, acr-14, rpy-1, ace-2, unc-32, unc-53, avr-15, tig-2,
coq-8, unc-55, nssp-84, unc-40, mab-9, nlp-21, plr-1, lin-52

Set: AS neuron(WBbt:0005334)
